# Elevated expression in testis (tissue) (part 3 of 3)

Organism: Homo sapiens
Source: Human Protein Atlas

Genes, continued:
- PRR22: (tissue enriched, 48.4 nTPM)
- PRR23A: (tissue enriched, 2.1 nTPM)
- PRR23B: (tissue enriched, 1.2 nTPM)
- PRR23D2: (tissue enriched, 2.0 nTPM)
- PRR30: (tissue enriched, 138.1 nTPM)
- PRSS21: (tissue enriched, 81.8 nTPM)
- PRSS37: (tissue enriched, 39.0 nTPM)
- PRSS38: (tissue enriched, 4.1 nTPM)
- PRSS41 (serine protease 41): (tissue enhanced, 1.4 nTPM)
- PRSS50: (group enriched, 51.3 nTPM)
- PRSS54: (tissue enriched, 38.7 nTPM)
- PRSS55: (tissue enriched, 26.0 nTPM)
- PRSS58: (tissue enriched, 24.4 nTPM)
- PSMA8: (tissue enriched, 15.8 nTPM)
- PSMC3IP (PSMC3 interacting protein): (tissue enhanced, 24.3 nTPM)
- PSMG1: (tissue enhanced, 37.6 nTPM)
- PSORS1C1: (tissue enriched, 105.5 nTPM)
- PTCHD3: (tissue enriched, 3.1 nTPM)
- PTGDS: (tissue enhanced, 3126.4 nTPM)
- PTPN20: (tissue enhanced, 12.7 nTPM)
- PTTG1: (tissue enhanced, 163.9 nTPM)
- PTTG1IP2: (tissue enriched, 12.3 nTPM)
- PXT1: (tissue enriched, 2.2 nTPM)
- QRICH2: (tissue enhanced, 21.3 nTPM)
- RAB11FIP4: (tissue enhanced, 47.0 nTPM)
- RAB11FIP5: (tissue enhanced, 35.0 nTPM)
- RACGAP1 (Rac GTPase activating protein 1): (tissue enhanced, 42.5 nTPM)
- RAD21L1: (tissue enriched, 10.0 nTPM)
- RAD51: (tissue enhanced, 22.6 nTPM)
- RAD51AP2: (tissue enriched, 8.8 nTPM)
- RAD54L: (tissue enhanced, 11.8 nTPM)
- RAD9B (RAD9 checkpoint clamp component B): (tissue enriched, 10.7 nTPM)
- RAE1: (tissue enhanced, 96.1 nTPM)
- RALGPS2: (tissue enhanced, 67.0 nTPM)
- RANGAP1: (tissue enhanced, 156.9 nTPM)
- RASSF8: (tissue enhanced, 55.6 nTPM)
- RBAK-RBAKDN: (tissue enriched, 54.5 nTPM)
- RBM27-POU4F3: (tissue enhanced, 6.3 nTPM)
- RBM44: (tissue enriched, 14.7 nTPM)
- RBM46: (tissue enriched, 25.8 nTPM)
- RBMXL2: (tissue enriched, 29.3 nTPM)
- RBMXL3: (tissue enriched, 2.6 nTPM)
- RBMY1A1: (tissue enriched, 8.0 nTPM)
- RBMY1D (RNA binding motif protein Y-linked family 1 member D): (tissue enriched, 1.3 nTPM)
- RBMY1E: (tissue enriched, 2.6 nTPM)
- RBMY1F: (tissue enriched, 3.0 nTPM)
- RBMY1J: (tissue enriched, 1.4 nTPM)
- RDM1: (tissue enriched, 11.4 nTPM)
- REC114: (tissue enriched, 37.5 nTPM)
- RECQL4: (tissue enhanced, 22.1 nTPM)
- REDIC1: (tissue enriched, 8.2 nTPM)
- REEP1: (tissue enhanced, 42.3 nTPM)
- REEP6: (tissue enhanced, 363.6 nTPM)
- REXO5: (tissue enriched, 321.5 nTPM)
- RFPL3: (tissue enriched, 23.3 nTPM)
- RFPL4A: (tissue enhanced, 1.8 nTPM)
- RFPL4B: (tissue enriched, 1.5 nTPM)
- RFX2: (tissue enhanced, 55.3 nTPM)
- RFX3: (tissue enhanced, 19.8 nTPM)
- RFX4: (group enriched, 70.2 nTPM)
- RGPD1: (group enriched, 22.6 nTPM)
- RGPD2 (RANBP2 like and GRIP domain containing 2): (tissue enhanced, 13.6 nTPM)
- RGPD3 (RANBP2 like and GRIP domain containing 3): (tissue enhanced, 5.9 nTPM)
- RGPD4: (tissue enhanced, 2.9 nTPM)
- RGPD6: (tissue enhanced, 24.9 nTPM)
- RGS22: (tissue enriched, 57.3 nTPM)
- RGSL1: (tissue enriched, 4.6 nTPM)
- RHOXF1: (tissue enhanced, 15.0 nTPM)
- RHOXF2 (Rhox homeobox family member 2): (tissue enriched, 3.9 nTPM)
- RHOXF2B: (tissue enriched, 28.1 nTPM)
- RIBC1: (tissue enhanced, 35.4 nTPM)
- RIBC2: (group enriched, 28.8 nTPM)
- RIIAD1: (tissue enhanced, 8.4 nTPM)
- RIMBP3 (RIMS binding protein 3): (tissue enriched, 27.6 nTPM)
- RIMBP3B: (tissue enriched, 15.4 nTPM)
- RIMBP3C: (tissue enriched, 6.7 nTPM)
- RLN3: (tissue enhanced, 2.6 nTPM)
- RND2: (tissue enhanced, 35.5 nTPM)
- RNF113B: (tissue enriched, 44.5 nTPM)
- RNF114: (tissue enhanced, 153.8 nTPM)
- RNF133: (tissue enriched, 41.4 nTPM)
- RNF138 (ring finger protein 138): (tissue enhanced, 113.0 nTPM)
- RNF148: (tissue enriched, 48.3 nTPM)
- RNF151: (tissue enriched, 186.0 nTPM)
- RNF17: (tissue enriched, 22.7 nTPM)
- RNF19B: (tissue enhanced, 73.9 nTPM)
- RNF32: (tissue enriched, 56.8 nTPM)
- RNFT1: (tissue enhanced, 60.7 nTPM)
- RNFT2: (group enriched, 6.5 nTPM)
- ROPN1: (tissue enriched, 151.3 nTPM)
- ROPN1B: (tissue enriched, 204.8 nTPM)
- ROPN1L: (tissue enriched, 304.2 nTPM)
- RPA4: (tissue enhanced, 1.6 nTPM)
- RPGRIP1: (group enriched, 55.4 nTPM)
- RPGRIP1L: (tissue enhanced, 12.6 nTPM)
- RPL10L: (tissue enriched, 91.6 nTPM)
- RPL39L: (tissue enriched, 210.4 nTPM)
- RPS4Y2: (group enriched, 1.0 nTPM)
- RSPH10B: (tissue enhanced, 18.2 nTPM)
- RSPH10B2: (tissue enhanced, 18.2 nTPM)
- RSPH14: (tissue enhanced, 24.9 nTPM)
- RSPH6A: (tissue enriched, 28.3 nTPM)
- RSPH9: (tissue enhanced, 14.5 nTPM)
- RTL9: (tissue enriched, 7.5 nTPM)
- RTP2: (group enriched, 1.1 nTPM)
- RUVBL2: (tissue enhanced, 232.1 nTPM)
- SAC3D1: (tissue enhanced, 43.8 nTPM)
- SACK1F: (tissue enhanced, 38.9 nTPM)
- SAGE1: (tissue enriched, 4.5 nTPM)
- SALL4: (tissue enhanced, 3.8 nTPM)
- SAMD15: (tissue enhanced, 15.0 nTPM)
- SAMD4A: (tissue enhanced, 99.6 nTPM)
- SAP130: (tissue enhanced, 44.2 nTPM)
- SAXO1: (tissue enriched, 35.8 nTPM)
- SAXO2: (group enriched, 18.6 nTPM)
- SAXO3 (stabilizer of axonemal microtubules 3): (group enriched, 2.6 nTPM)
- SAXO4: (tissue enhanced, 90.6 nTPM)
- SAXO5 (stabilizer of axonemal microtubules 5): (tissue enriched, 19.4 nTPM)
- SAYSD1: (tissue enhanced, 30.6 nTPM)
- SBNO1: (tissue enhanced, 35.2 nTPM)
- SCAND3: (tissue enhanced, 8.1 nTPM)
- SCML2: (tissue enhanced, 10.8 nTPM)
- SCNN1D: (tissue enhanced, 34.7 nTPM)
- SCP2D1: (tissue enriched, 62.0 nTPM)
- SDK2: (tissue enhanced, 9.1 nTPM)
- SDR42E2 (short chain dehydrogenase/reductase family 42E, member 2): (tissue enhanced, 1.7 nTPM)
- SEL1L2: (tissue enriched, 6.6 nTPM)
- SELENOV: (tissue enriched, 9.4 nTPM)
- SENP1: (tissue enhanced, 57.7 nTPM)
- SENP8 (SUMO peptidase family member, NEDD8 specific): (tissue enhanced, 14.6 nTPM)
- SEPTIN12: (tissue enriched, 103.7 nTPM)
- SEPTIN14 (septin 14): (tissue enriched, 21.2 nTPM)
- SERF1A: (tissue enhanced, 133.8 nTPM)
- SERP2: (tissue enhanced, 25.3 nTPM)
- SERPINA5: (tissue enhanced, 404.5 nTPM)
- SESN3: (tissue enhanced, 54.0 nTPM)
- SETD9: (tissue enhanced, 17.6 nTPM)
- SFMBT1: (tissue enhanced, 42.6 nTPM)
- SGO1: (tissue enhanced, 6.2 nTPM)
- SGO2: (tissue enhanced, 30.5 nTPM)
- SH2D5 (SH2 domain containing 5): (tissue enhanced, 6.9 nTPM)
- SH2D6: (group enriched, 1.7 nTPM)
- SH2D7 (SH2 domain containing 7): (group enriched, 2.9 nTPM)
- SH3GL3: (group enriched, 24.8 nTPM)
- SH3TC2: (group enriched, 1.4 nTPM)
- SHC4: (tissue enhanced, 9.8 nTPM)
- SHCBP1L: (tissue enriched, 107.2 nTPM)
- SHOC1: (tissue enriched, 20.5 nTPM)
- SIGLECL1: (tissue enriched, 19.0 nTPM)
- SIRPD: (tissue enriched, 65.1 nTPM)
- SKA3: (tissue enhanced, 5.9 nTPM)
- SLC22A14: (tissue enriched, 10.9 nTPM)
- SLC22A16: (group enriched, 20.0 nTPM)
- SLC25A2: (tissue enriched, 6.3 nTPM)
- SLC25A31: (tissue enriched, 44.2 nTPM)
- SLC25A41: (tissue enhanced, 2.1 nTPM)
- SLC25A52: (tissue enriched, 9.7 nTPM)
- SLC26A8: (tissue enriched, 41.2 nTPM)
- SLC2A14: (tissue enriched, 76.4 nTPM)
- SLC2A5: (tissue enhanced, 71.3 nTPM)
- SLC30A3: (group enriched, 32.0 nTPM)
- SLC35E4: (tissue enhanced, 21.6 nTPM)
- SLC35G3: (tissue enriched, 2.4 nTPM)
- SLC35G5: (tissue enriched, 2.2 nTPM)
- SLC35G6: (tissue enriched, 5.3 nTPM)
- SLC36A3: (tissue enriched, 7.0 nTPM)
- SLC38A7 (solute carrier family 38 member 7): (tissue enhanced, 32.7 nTPM)
- SLC39A3: (tissue enhanced, 97.1 nTPM)
- SLC45A2: (tissue enhanced, 1.0 nTPM)
- SLC4A5: (group enriched, 14.8 nTPM)
- SLC4A8: (group enriched, 11.0 nTPM)
- SLC52A3: (tissue enhanced, 46.8 nTPM)
- SLC6A16: (tissue enriched, 88.0 nTPM)
- SLC6A2 (solute carrier family 6 member 2): (tissue enhanced, 4.2 nTPM)
- SLC7A4: (tissue enhanced, 14.6 nTPM)
- SLC9B1 (solute carrier family 9 member B1): (tissue enriched, 37.8 nTPM)
- SLC9C1: (group enriched, 7.5 nTPM)
- SLC9C2: (tissue enriched, 5.6 nTPM)
- SLCO6A1: (tissue enriched, 28.3 nTPM)
- SLF1: (tissue enhanced, 7.2 nTPM)
- SLFNL1: (tissue enriched, 70.6 nTPM)
- SLX4: (tissue enhanced, 10.0 nTPM)
- SMC1B: (tissue enriched, 29.0 nTPM)
- SMCP: (tissue enriched, 717.3 nTPM)
- SMIM1: (tissue enhanced, 47.4 nTPM)
- SMIM10L3: (tissue enhanced, 25.7 nTPM)
- SMIM2: (tissue enriched, 22.5 nTPM)
- SMIM21: (tissue enriched, 2.6 nTPM)
- SMIM23: (tissue enriched, 23.6 nTPM)
- SMIM36: (group enriched, 2.6 nTPM)
- SMIM42: (tissue enriched, 8.6 nTPM)
- SMIM47: (tissue enriched, 346.8 nTPM)
- SMKR1: (tissue enriched, 130.6 nTPM)
- SMPD2: (tissue enhanced, 49.6 nTPM)
- SOCS7: (group enriched, 69.2 nTPM)
- SOFU1 (sperm-oocyte fusion factor 1): (tissue enriched, 61.0 nTPM)
- SOHLH1 (spermatogenesis and oogenesis specific basic helix-loop-helix 1): (group enriched, 23.9 nTPM)
- SOHLH2 (spermatogenesis and oogenesis specific basic helix-loop-helix 2): (tissue enriched, 25.8 nTPM)
- SOWAHD: (tissue enhanced, 4.8 nTPM)
- SOX3: (tissue enhanced, 2.2 nTPM)
- SOX30: (tissue enriched, 76.2 nTPM)
- SOX5: (tissue enhanced, 29.2 nTPM)
- SPA17: (tissue enhanced, 36.7 nTPM)
- SPACA1: (tissue enriched, 39.5 nTPM)
- SPACA3: (tissue enriched, 117.7 nTPM)
- SPACA4: (tissue enriched, 111.8 nTPM)
- SPACA5: (tissue enhanced, 1.0 nTPM)
- SPACA5B: (tissue enriched, 34.0 nTPM)
- SPACA6: (tissue enhanced, 6.2 nTPM)
- SPACA7: (tissue enriched, 83.8 nTPM)
- SPACA9: (group enriched, 124.6 nTPM)
- SPACDR: (tissue enriched, 66.0 nTPM)
- SPAG17: (tissue enhanced, 14.0 nTPM)
- SPAG4: (group enriched, 30.4 nTPM)
- SPAG5 (sperm associated antigen 5): (tissue enhanced, 72.1 nTPM)
- SPAG6: (group enriched, 90.0 nTPM)
- SPAG8: (group enriched, 8.2 nTPM)
- SPAM1 (sperm adhesion molecule 1): (tissue enriched, 16.2 nTPM)
- SPANXA1: (tissue enriched, 4.3 nTPM)
- SPANXA2: (tissue enriched, 61.3 nTPM)
- SPANXB1: (tissue enriched, 86.5 nTPM)
- SPANXC: (tissue enriched, 30.4 nTPM)
- SPANXD: (tissue enriched, 20.7 nTPM)
- SPANXN1: (tissue enriched, 2.8 nTPM)
- SPANXN2: (tissue enriched, 3.3 nTPM)
- SPANXN3: (tissue enriched, 47.4 nTPM)
- SPANXN4: (tissue enriched, 24.8 nTPM)
- SPANXN5: (tissue enriched, 38.2 nTPM)
- SPATA1: (tissue enhanced, 1.0 nTPM)
- SPATA12: (tissue enriched, 21.4 nTPM)
- SPATA16: (tissue enriched, 55.6 nTPM)
- SPATA17: (tissue enhanced, 9.5 nTPM)
- SPATA18: (tissue enhanced, 27.5 nTPM)
- SPATA19: (tissue enriched, 125.4 nTPM)
- SPATA20: (tissue enhanced, 112.8 nTPM)
- SPATA21 (spermatogenesis associated 21): (tissue enriched, 7.3 nTPM)
- SPATA22: (tissue enriched, 215.0 nTPM)
- SPATA24: (tissue enriched, 138.6 nTPM)
- SPATA25 (spermatogenesis associated 25): (tissue enhanced, 22.9 nTPM)
- SPATA3: (tissue enriched, 169.4 nTPM)
- SPATA31A1: (tissue enriched, 8.4 nTPM)
- SPATA31A3: (tissue enriched, 4.4 nTPM)
- SPATA31A5: (tissue enriched, 1.4 nTPM)
- SPATA31A6: (tissue enriched, 1.8 nTPM)
- SPATA31A7: (tissue enriched, 2.4 nTPM)
- SPATA31C1: (tissue enriched, 6.9 nTPM)
- SPATA31C2: (group enriched, 7.3 nTPM)
- SPATA31D1: (tissue enriched, 10.7 nTPM)
- SPATA31D3: (tissue enriched, 7.6 nTPM)
- SPATA31D4 (SPATA31 subfamily D member 4): (tissue enriched, 5.8 nTPM)
- SPATA31E1: (tissue enriched, 7.1 nTPM)
- SPATA31F1: (tissue enriched, 23.3 nTPM)
- SPATA31F3: (tissue enriched, 28.2 nTPM)
- SPATA31G1: (tissue enriched, 33.9 nTPM)
- SPATA31H1: (tissue enriched, 10.1 nTPM)
- SPATA32: (tissue enriched, 43.5 nTPM)
- SPATA33: (tissue enriched, 86.5 nTPM)
- SPATA4 (spermatogenesis associated 4): (tissue enriched, 130.4 nTPM)
- SPATA45: (tissue enriched, 11.5 nTPM)
- SPATA46: (tissue enriched, 29.7 nTPM)
- SPATA6: (tissue enhanced, 46.8 nTPM)
- SPATA7: (tissue enriched, 53.2 nTPM)
- SPATA9: (tissue enriched, 23.0 nTPM)
- SPATC1: (tissue enriched, 33.4 nTPM)
- SPATC1L: (tissue enhanced, 47.4 nTPM)
- SPATS1: (group enriched, 20.6 nTPM)
- SPDL1: (tissue enhanced, 33.2 nTPM)
- SPDYA: (tissue enriched, 30.8 nTPM)
- SPDYE1: (tissue enriched, 6.4 nTPM)
- SPDYE12 (speedy/RINGO cell cycle regulator family member E12): (tissue enhanced, 1.4 nTPM)
- SPDYE2B: (tissue enhanced, 4.5 nTPM)
- SPDYE3: (tissue enriched, 2.4 nTPM)
- SPDYE4: (tissue enriched, 5.2 nTPM)
- SPDYE5: (tissue enhanced, 1.2 nTPM)
- SPDYE6: (tissue enhanced, 3.4 nTPM)
- SPEF1: (group enriched, 11.9 nTPM)
- SPEM1: (tissue enriched, 70.6 nTPM)
- SPEM2: (tissue enriched, 121.6 nTPM)
- SPEM3: (tissue enriched, 59.1 nTPM)
- SPESP1: (tissue enriched, 68.1 nTPM)
- SPMAP1: (tissue enriched, 18.8 nTPM)
- SPMAP2 (sperm microtubule associated protein 2): (tissue enriched, 40.2 nTPM)
- SPMAP2L: (tissue enriched, 3.3 nTPM)
- SPMIP10: (tissue enriched, 21.4 nTPM)
- SPMIP11: (tissue enriched, 19.6 nTPM)
- SPMIP2: (tissue enriched, 9.9 nTPM)
- SPMIP3: (tissue enriched, 21.1 nTPM)
- SPMIP4: (tissue enriched, 61.2 nTPM)
- SPMIP5: (tissue enriched, 69.0 nTPM)
- SPMIP6: (group enriched, 73.9 nTPM)
- SPMIP7: (tissue enriched, 4.1 nTPM)
- SPMIP8: (tissue enriched, 9.6 nTPM)
- SPMIP9: (tissue enriched, 81.4 nTPM)
- SPO11: (tissue enriched, 7.9 nTPM)
- SPOCD1: (tissue enhanced, 9.4 nTPM)
- SPPL2C: (tissue enriched, 35.8 nTPM)
- SPSB4 (splA/ryanodine receptor domain and SOCS box containing 4): (tissue enhanced, 6.9 nTPM)
- SPZ1: (tissue enriched, 26.6 nTPM)
- SRPK2 (SRSF protein kinase 2): (tissue enhanced, 87.6 nTPM)
- SRRM5: (tissue enriched, 45.0 nTPM)
- SRSF12: (tissue enhanced, 10.7 nTPM)
- SRY: (tissue enhanced, 2.3 nTPM)
- SSMEM1: (tissue enriched, 30.2 nTPM)
- SSTR3: (tissue enhanced, 7.5 nTPM)
- SSU72L6: (tissue enriched, 1.2 nTPM)
- SSUH2: (tissue enhanced, 5.2 nTPM)
- SSX1: (tissue enriched, 6.9 nTPM)
- SSX2: (tissue enriched, 15.6 nTPM)
- SSX2B: (tissue enriched, 15.9 nTPM)
- SSX2IP: (tissue enhanced, 98.7 nTPM)
- SSX3: (tissue enriched, 12.0 nTPM)
- SSX4 (SSX family member 4): (tissue enriched, 2.9 nTPM)
- SSX4B: (tissue enriched, 1.3 nTPM)
- ST7L: (tissue enriched, 33.7 nTPM)
- STAG3: (tissue enriched, 49.8 nTPM)
- STARD6: (tissue enriched, 1.7 nTPM)
- STAT4: (tissue enhanced, 27.2 nTPM)
- STK31: (tissue enriched, 59.9 nTPM)
- STK32C (serine/threonine kinase 32C): (tissue enhanced, 51.6 nTPM)
- STK33: (tissue enhanced, 45.2 nTPM)
- STKLD1: (tissue enriched, 9.4 nTPM)
- STPG1: (tissue enhanced, 26.1 nTPM)
- STPG2: (tissue enhanced, 1.8 nTPM)
- STPG3: (tissue enriched, 41.0 nTPM)
- STPG4: (tissue enriched, 13.7 nTPM)
- STRA8: (tissue enhanced, 1.3 nTPM)
- SULT6B1: (tissue enriched, 1.8 nTPM)
- SUN3: (tissue enriched, 38.8 nTPM)
- SUN5: (tissue enriched, 42.8 nTPM)
- SUPT20H: (tissue enhanced, 53.0 nTPM)
- SUPT20HL2: (tissue enhanced, 1.5 nTPM)
- SURF2: (tissue enhanced, 102.1 nTPM)
- SUSD3: (tissue enhanced, 76.3 nTPM)
- SUV39H2 (SUV39H2 histone lysine methyltransferase): (tissue enriched, 36.6 nTPM)
- SWI5: (tissue enhanced, 149.3 nTPM)
- SWT1: (tissue enriched, 35.8 nTPM)
- SYCE1: (group enriched, 69.5 nTPM)
- SYCE1L: (tissue enhanced, 17.8 nTPM)
- SYCE2: (tissue enriched, 25.3 nTPM)
- SYCE3: (tissue enriched, 133.4 nTPM)
- SYCP1: (tissue enriched, 37.6 nTPM)
- SYCP2 (synaptonemal complex protein 2): (group enriched, 40.2 nTPM)
- SYCP3: (tissue enriched, 77.5 nTPM)
- SYNGR4: (tissue enriched, 49.5 nTPM)
- SYNJ2BP-COX16: (tissue enriched, 9.7 nTPM)
- SYT14: (tissue enhanced, 3.1 nTPM)
- SYT16: (tissue enhanced, 2.8 nTPM)
- TACC3: (tissue enhanced, 54.6 nTPM)
- TAF1L: (group enriched, 1.5 nTPM)
- TAF5: (tissue enhanced, 8.9 nTPM)
- TAF7L: (tissue enriched, 29.5 nTPM)
- TAS1R1 (taste 1 receptor member 1): (tissue enriched, 4.2 nTPM)
- TAS2R1: (tissue enriched, 7.0 nTPM)
- TBC1D21: (tissue enriched, 46.4 nTPM)
- TBC1D26: (tissue enriched, 15.9 nTPM)
- TBC1D28: (tissue enriched, 18.3 nTPM)
- TBC1D3E: (tissue enhanced, 3.4 nTPM)
- TBC1D3F (TBC1 domain family member 3F): (tissue enriched, 6.4 nTPM)
- TBC1D3G: (tissue enriched, 26.0 nTPM)
- TBC1D3H: (group enriched, 4.4 nTPM)
- TBC1D3I: (tissue enriched, 6.6 nTPM)
- TBC1D3K (TBC1 domain family member 3K): (tissue enhanced, 2.0 nTPM)
- TBL2 (transducin beta like 2): (tissue enhanced, 12.7 nTPM)
- TBPL1: (tissue enhanced, 118.4 nTPM)
- TBX22: (group enriched, 10.4 nTPM)
- TCEAL5: (tissue enhanced, 65.5 nTPM)
- TCEAL6: (group enriched, 25.1 nTPM)
- TCF24: (tissue enhanced, 1.4 nTPM)
- TCFL5: (tissue enhanced, 69.2 nTPM)
- TCL1B (TCL1 family AKT coactivator B): (tissue enhanced, 2.5 nTPM)
- TCP10L: (tissue enriched, 142.6 nTPM)
- TCP11: (tissue enriched, 327.6 nTPM)
- TDRD1: (tissue enriched, 14.7 nTPM)
- TDRD10: (tissue enriched, 52.5 nTPM)
- TDRD12: (tissue enriched, 13.4 nTPM)
- TDRD15: (tissue enriched, 5.1 nTPM)
- TDRD5: (tissue enhanced, 20.4 nTPM)
- TDRD6: (tissue enhanced, 25.9 nTPM)
- TDRD9: (group enriched, 35.8 nTPM)
- TDRKH: (tissue enhanced, 20.7 nTPM)
- TEDC2: (tissue enhanced, 4.9 nTPM)
- TEKT2: (group enriched, 68.7 nTPM)
- TEKT3: (tissue enriched, 29.9 nTPM)
- TEKT4: (tissue enriched, 12.8 nTPM)
- TEKT5: (tissue enriched, 30.4 nTPM)
- TEKTIP1: (tissue enhanced, 47.9 nTPM)
- TEKTL1: (tissue enriched, 14.3 nTPM)
- TENT5D (terminal nucleotidyltransferase 5D): (tissue enriched, 3.2 nTPM)
- TERB1: (tissue enriched, 11.7 nTPM)
- TERB2: (tissue enriched, 20.5 nTPM)
- TESMIN: (tissue enriched, 49.1 nTPM)
- TEX101 (testis expressed 101): (tissue enriched, 111.4 nTPM)
- TEX12: (group enriched, 19.3 nTPM)
- TEX13A: (tissue enriched, 10.0 nTPM)
- TEX13C: (tissue enriched, 1.6 nTPM)
- TEX13D: (tissue enriched, 1.7 nTPM)
- TEX14: (tissue enriched, 25.2 nTPM)
- TEX15: (group enriched, 11.3 nTPM)
- TEX19: (tissue enriched, 30.0 nTPM)
- TEX22: (tissue enriched, 5.5 nTPM)
- TEX26 (testis expressed 26): (group enriched, 20.1 nTPM)
- TEX28 (testis expressed 28): (tissue enriched, 8.6 nTPM)
- TEX29: (tissue enriched, 48.8 nTPM)
- TEX30: (group enriched, 114.8 nTPM)
- TEX35: (tissue enriched, 112.2 nTPM)
- TEX36 (testis expressed 36): (tissue enriched, 25.0 nTPM)
- TEX38: (tissue enriched, 377.3 nTPM)
- TEX44: (tissue enriched, 146.5 nTPM)
- TEX46: (tissue enriched, 58.5 nTPM)
- TEX47: (tissue enriched, 27.0 nTPM)
- TEX48: (tissue enriched, 24.7 nTPM)
- TEX50: (tissue enriched, 20.0 nTPM)
- TEX51: (tissue enriched, 59.8 nTPM)
- TEX52: (tissue enhanced, 7.9 nTPM)
- TEX53 (testis expressed 53): (tissue enriched, 66.0 nTPM)
- TEX54: (tissue enriched, 73.5 nTPM)
- TEX55: (tissue enriched, 50.2 nTPM)
- TFDP3: (tissue enriched, 3.9 nTPM)
- TGIF2LX (TGFB induced factor homeobox 2 like X-linked): (tissue enriched, 8.6 nTPM)
- TGIF2LY: (tissue enriched, 3.7 nTPM)
- TIAM2: (tissue enhanced, 12.2 nTPM)
- TIGD3: (tissue enhanced, 4.8 nTPM)
- TIMD4: (group enriched, 137.3 nTPM)
- TKTL1: (tissue enriched, 118.9 nTPM)
- TKTL2: (tissue enriched, 54.0 nTPM)
- TLCD3B: (tissue enhanced, 99.1 nTPM)
- TLE4: (tissue enhanced, 94.4 nTPM)
- TM4SF19: (tissue enhanced, 4.3 nTPM)
- TMC7: (tissue enhanced, 9.0 nTPM)
- TMCO2: (tissue enriched, 123.7 nTPM)
- TMCO5A: (tissue enriched, 113.4 nTPM)
- TMDD1: (group enriched, 3.9 nTPM)
- TMEFF1: (group enriched, 3.8 nTPM)
- TMEM190: (group enriched, 54.8 nTPM)
- TMEM191B: (tissue enriched, 86.1 nTPM)
- TMEM191C: (tissue enriched, 39.4 nTPM)
- TMEM202: (tissue enriched, 11.5 nTPM)
- TMEM210: (tissue enriched, 32.7 nTPM)
- TMEM217: (tissue enhanced, 8.4 nTPM)
- TMEM217B: (tissue enriched, 9.9 nTPM)
- TMEM225 (transmembrane protein 225): (tissue enriched, 20.5 nTPM)
- TMEM225B: (tissue enriched, 132.2 nTPM)
- TMEM229A: (tissue enhanced, 5.0 nTPM)
- TMEM232: (group enriched, 15.8 nTPM)
- TMEM239: (tissue enriched, 36.0 nTPM)
- TMEM247: (tissue enriched, 46.4 nTPM)
- TMEM270: (tissue enriched, 74.6 nTPM)
- TMEM31: (tissue enriched, 105.6 nTPM)
- TMEM89: (tissue enriched, 28.3 nTPM)
- TMEM95: (tissue enriched, 10.0 nTPM)
- TMIGD3: (tissue enriched, 51.5 nTPM)
- TMPRSS12: (tissue enriched, 20.2 nTPM)
- TMPRSS7: (tissue enhanced, 1.3 nTPM)
- TMPRSS9: (group enriched, 3.6 nTPM)
- TNP1 (transition protein 1): (tissue enriched, 5763.6 nTPM)
- TNP2: (tissue enriched, 48.3 nTPM)
- TOMM20L: (tissue enriched, 10.4 nTPM)
- TOMM34: (tissue enhanced, 119.2 nTPM)
- TOP2A: (tissue enhanced, 62.4 nTPM)
- TOPAZ1: (tissue enriched, 3.3 nTPM)
- TP53TG3: (group enriched, 3.4 nTPM)
- TP53TG3D: (tissue enhanced, 4.3 nTPM)
- TP53TG3E: (group enriched, 2.1 nTPM)
- TP53TG3F: (group enriched, 4.2 nTPM)
- TP53TG5: (tissue enriched, 16.9 nTPM)
- TPBGL: (tissue enhanced, 4.1 nTPM)
- TPD52L3 (TPD52 like 3): (tissue enriched, 143.6 nTPM)
- TPPP2: (tissue enriched, 251.0 nTPM)
- TPRX1: (group enriched, 1.1 nTPM)
- TPTE: (tissue enriched, 105.6 nTPM)
- TPTE2: (tissue enriched, 6.9 nTPM)
- TPX2: (tissue enhanced, 28.7 nTPM)
- TRAJ27: (tissue enhanced, 16.5 nTPM)
- TRAJ29: (tissue enhanced, 3.2 nTPM)
- TRAJ30: (tissue enhanced, 3.2 nTPM)
- TRAPPC12: (tissue enhanced, 94.2 nTPM)
- TRBV6-7: (group enriched, 1.2 nTPM)
- TRBV7-1: (tissue enriched, 7.8 nTPM)
- TRBV7-3: (tissue enhanced, 2.6 nTPM)
- TRIM17: (group enriched, 39.3 nTPM)
- TRIM36: (group enriched, 162.8 nTPM)
- TRIM37: (tissue enhanced, 58.2 nTPM)
- TRIM40: (group enriched, 1.4 nTPM)
- TRIM42: (tissue enriched, 15.9 nTPM)
- TRIM60: (group enriched, 1.4 nTPM)
- TRIM66: (tissue enhanced, 13.0 nTPM)
- TRIM69: (tissue enriched, 33.7 nTPM)
- TRIM71: (tissue enriched, 4.5 nTPM)
- TRIM74: (tissue enhanced, 6.5 nTPM)
- TRIML1: (tissue enriched, 11.0 nTPM)
- TRIML2: (group enriched, 2.4 nTPM)
- TRIP13: (tissue enhanced, 27.9 nTPM)
- TROAP: (tissue enhanced, 27.2 nTPM)
- TRPC5OS (TRPC5 opposite strand): (tissue enriched, 20.2 nTPM)
- TSACC: (tissue enriched, 879.2 nTPM)
- TSBP1: (tissue enriched, 33.0 nTPM)
- TSGA10: (tissue enriched, 48.2 nTPM)
- TSGA10IP: (tissue enriched, 9.4 nTPM)
- TSGA13: (tissue enriched, 12.3 nTPM)
- TSKS: (tissue enriched, 115.8 nTPM)
- TSNAXIP1: (tissue enhanced, 19.7 nTPM)
- TSPAN16: (tissue enriched, 124.5 nTPM)
- TSPAN19: (tissue enhanced, 4.1 nTPM)
- TSPEAR (thrombospondin type laminin G domain and EAR repeats): (tissue enhanced, 2.4 nTPM)
- TSPY1: (tissue enriched, 7.1 nTPM)
- TSPY10: (tissue enriched, 1.8 nTPM)
- TSPY2: (tissue enriched, 7.2 nTPM)
- TSPY3: (tissue enriched, 2.8 nTPM)
- TSPY4: (tissue enriched, 31.4 nTPM)
- TSPY8: (tissue enriched, 1.3 nTPM)
- TSPY9: (tissue enriched, 14.0 nTPM)
- TSPYL5: (tissue enhanced, 41.8 nTPM)
- TSPYL6: (tissue enriched, 20.1 nTPM)
- TSSK1B: (tissue enriched, 51.7 nTPM)
- TSSK2: (tissue enriched, 181.0 nTPM)
- TSSK3: (group enriched, 42.4 nTPM)
- TSSK4: (tissue enriched, 36.3 nTPM)
- TSSK6: (tissue enriched, 206.2 nTPM)
- TTBK2: (tissue enhanced, 28.3 nTPM)
- TTC12 (tetratricopeptide repeat domain 12): (tissue enhanced, 48.5 nTPM)
- TTC16: (group enriched, 15.2 nTPM)
- TTC21A: (tissue enriched, 43.1 nTPM)
- TTC23L: (tissue enriched, 25.2 nTPM)
- TTC29 (tetratricopeptide repeat domain 29): (group enriched, 67.2 nTPM)
- TTC34: (tissue enhanced, 5.4 nTPM)
- TTC39A: (tissue enhanced, 52.8 nTPM)
- TTC6: (tissue enhanced, 4.6 nTPM)
- TTC7A: (tissue enhanced, 38.0 nTPM)
- TTK: (group enriched, 32.1 nTPM)
- TTLL10: (group enriched, 39.8 nTPM)
- TTLL13: (tissue enriched, 7.6 nTPM)
- TTLL2: (tissue enriched, 14.3 nTPM)
- TTLL5: (tissue enhanced, 53.7 nTPM)
- TTLL6: (tissue enhanced, 18.2 nTPM)
- TTLL8: (tissue enriched, 3.9 nTPM)
- TUBA3C: (tissue enriched, 390.0 nTPM)
- TUBA3D: (group enriched, 211.7 nTPM)
- TUBA3E: (group enriched, 169.2 nTPM)
- TUBB8: (tissue enhanced, 1.7 nTPM)
- TUBB8B: (group enriched, 4.3 nTPM)
- TUBG1: (tissue enhanced, 155.1 nTPM)
- TULP2: (tissue enriched, 29.4 nTPM)
- TXNDC2: (tissue enriched, 98.0 nTPM)
- TXNDC8: (tissue enriched, 17.5 nTPM)
- TXNRD3: (tissue enhanced, 19.1 nTPM)
- UBE2L5: (tissue enriched, 43.1 nTPM)
- UBE2S: (tissue enhanced, 146.2 nTPM)
- UBE2U (ubiquitin conjugating enzyme E2 U): (tissue enriched, 30.0 nTPM)
- UBL4B (ubiquitin like 4B): (tissue enriched, 104.2 nTPM)
- UBQLN3: (tissue enriched, 151.3 nTPM)
- UBQLNL: (tissue enriched, 30.2 nTPM)
- ULBP1: (group enriched, 3.2 nTPM)
- ULBP3: (tissue enhanced, 5.9 nTPM)
- ULK4: (tissue enhanced, 21.9 nTPM)
- USP29: (tissue enhanced, 4.6 nTPM)
- USP32 (ubiquitin specific peptidase 32): (tissue enhanced, 95.4 nTPM)
- USP44: (tissue enriched, 22.6 nTPM)
- USP50: (tissue enriched, 1.3 nTPM)
- USP6: (group enriched, 12.4 nTPM)
- UTF1: (tissue enriched, 5.4 nTPM)
- VASH2: (tissue enhanced, 6.8 nTPM)
- VCF1: (tissue enhanced, 92.9 nTPM)
- VCX: (tissue enriched, 29.8 nTPM)
- VCX2: (tissue enriched, 27.0 nTPM)
- VCX3A: (tissue enriched, 55.4 nTPM)
- VCX3B: (tissue enriched, 14.3 nTPM)
- VCY: (tissue enriched, 60.7 nTPM)
- VCY1B: (tissue enriched, 64.3 nTPM)
- VRK3: (tissue enhanced, 128.9 nTPM)
- VRTN: (tissue enhanced, 1.6 nTPM)
- VWA3B: (group enriched, 28.8 nTPM)
- WASF1: (tissue enhanced, 73.4 nTPM)
- WBP2NL: (tissue enriched, 17.4 nTPM)
- WDR53: (tissue enriched, 70.3 nTPM)
- WDR62 (WD repeat domain 62): (tissue enhanced, 66.9 nTPM)
- WDR87: (tissue enriched, 15.9 nTPM)
- WDR88: (tissue enriched, 8.6 nTPM)
- WDR90: (tissue enhanced, 59.4 nTPM)
- WDR93: (tissue enhanced, 10.8 nTPM)
- WDR97: (tissue enriched, 1.4 nTPM)
- WFDC3: (group enriched, 19.4 nTPM)
- WNK3: (tissue enhanced, 9.2 nTPM)
- WNT1: (tissue enhanced, 1.2 nTPM)
- XAGE1A: (tissue enriched, 44.0 nTPM)
- XAGE1B: (tissue enriched, 61.7 nTPM)
- XAGE5: (tissue enriched, 1.1 nTPM)
- XKR3: (tissue enriched, 7.6 nTPM)
- XKR9: (tissue enhanced, 6.9 nTPM)
- YBEY: (tissue enhanced, 75.3 nTPM)
- YBX2: (tissue enriched, 493.0 nTPM)
- YPEL1: (tissue enriched, 149.8 nTPM)
- YY2: (tissue enhanced, 5.4 nTPM)
- ZAR1 (zygote arrest 1): (tissue enhanced, 1.3 nTPM)
- ZBBX: (group enriched, 33.6 nTPM)
- ZBTB32: (tissue enriched, 47.0 nTPM)
- ZC2HC1B: (tissue enriched, 14.9 nTPM)
- ZC2HC1C: (tissue enhanced, 51.7 nTPM)
- ZC3H11B: (tissue enriched, 5.4 nTPM)
- ZC3H11C: (tissue enriched, 5.1 nTPM)
- ZC3H11D: (tissue enriched, 47.2 nTPM)
- ZC3H14: (tissue enriched, 162.0 nTPM)
- ZCCHC13: (tissue enriched, 21.4 nTPM)
- ZCWPW1: (tissue enriched, 35.8 nTPM)
- ZCWPW2: (tissue enhanced, 9.3 nTPM)
- ZDHHC19: (tissue enriched, 47.2 nTPM)
- ZDHHC23: (tissue enhanced, 10.2 nTPM)
- ZFAND4: (tissue enriched, 35.0 nTPM)
- ZFHX2: (tissue enhanced, 6.6 nTPM)
- ZFP42: (tissue enhanced, 2.0 nTPM)
- ZFR2: (group enriched, 14.0 nTPM)
- ZFTRAF1 (zinc finger TRAF-type and ring finger containing 1): (tissue enhanced, 9.1 nTPM)
- ZIM2: (tissue enhanced, 3.0 nTPM)
- ZMYND10: (group enriched, 226.5 nTPM)
- ZMYND12: (tissue enhanced, 26.9 nTPM)
- ZMYND15: (tissue enriched, 25.4 nTPM)
- ZNF165: (tissue enhanced, 18.5 nTPM)
- ZNF200: (tissue enhanced, 16.8 nTPM)
- ZNF233: (tissue enhanced, 13.6 nTPM)
- ZNF280B: (tissue enhanced, 12.5 nTPM)
- ZNF280C: (tissue enhanced, 8.8 nTPM)
- ZNF311: (tissue enhanced, 2.4 nTPM)
- ZNF385C: (tissue enhanced, 6.5 nTPM)
- ZNF385D: (tissue enhanced, 13.1 nTPM)
- ZNF433: (tissue enhanced, 20.4 nTPM)
- ZNF473: (tissue enriched, 39.6 nTPM)
- ZNF474 (zinc finger protein 474): (group enriched, 8.6 nTPM)
- ZNF475: (tissue enriched, 185.2 nTPM)
- ZNF479: (tissue enriched, 2.6 nTPM)
- ZNF487: (tissue enhanced, 26.2 nTPM)
- ZNF492: (tissue enhanced, 1.8 nTPM)
- ZNF534: (group enriched, 1.8 nTPM)
- ZNF541: (tissue enriched, 21.1 nTPM)
- ZNF546 (zinc finger protein 546): (tissue enhanced, 7.3 nTPM)
- ZNF560 (zinc finger protein 560): (group enriched, 5.8 nTPM)
- ZNF563: (tissue enhanced, 13.5 nTPM)
- ZNF57: (tissue enhanced, 25.0 nTPM)
- ZNF578: (tissue enhanced, 5.9 nTPM)
- ZNF628: (tissue enhanced, 21.8 nTPM)
- ZNF646: (tissue enhanced, 24.3 nTPM)
- ZNF677: (tissue enhanced, 42.4 nTPM)
- ZNF679: (tissue enriched, 1.0 nTPM)
- ZNF683 (zinc finger protein 683): (tissue enriched, 76.5 nTPM)
- ZNF689: (tissue enhanced, 18.2 nTPM)
- ZNF709: (tissue enriched, 14.6 nTPM)
- ZNF711: (tissue enhanced, 34.9 nTPM)
- ZNF722: (tissue enriched, 1.6 nTPM)
- ZNF723: (tissue enriched, 3.1 nTPM)
- ZNF728: (tissue enriched, 9.7 nTPM)
- ZNF729: (tissue enriched, 1.8 nTPM)
- ZNF730: (tissue enhanced, 4.7 nTPM)
- ZNF821: (tissue enhanced, 19.8 nTPM)
- ZNF829: (tissue enhanced, 6.2 nTPM)
- ZNF99 (zinc finger protein 99): (tissue enriched, 1.5 nTPM)
- ZNHIT2: (tissue enhanced, 65.5 nTPM)
- ZNRF4: (tissue enriched, 112.5 nTPM)
- ZPBP: (tissue enriched, 133.7 nTPM)
- ZPBP2: (tissue enriched, 89.1 nTPM)
- ZSCAN1: (tissue enhanced, 8.3 nTPM)
- ZSCAN5A: (tissue enhanced, 17.0 nTPM)
- ZSCAN5B: (tissue enriched, 1.7 nTPM)
- ZSWIM2: (tissue enriched, 8.7 nTPM)
- ZWILCH: (tissue enhanced, 50.4 nTPM)
- ZYG11A: (tissue enhanced, 3.5 nTPM)
